# CASP4

Organism: Homo sapiens
Source: miEAA, NPInter mature

microRNAs (53):
hsa-miR-1251-5p, hsa-miR-1297, hsa-miR-130a-3p, hsa-miR-130b-3p, hsa-miR-136-3p, hsa-miR-142-3p, hsa-miR-145-3p, hsa-miR-146a-3p, hsa-miR-146b-5p, hsa-miR-155-3p, hsa-miR-187-3p, hsa-miR-200b-5p, hsa-miR-200c-3p, hsa-miR-205-3p, hsa-miR-21-3p, hsa-miR-2115-3p, hsa-miR-221-3p, hsa-miR-222-3p, hsa-miR-26a-2-3p, hsa-miR-26b-3p, hsa-miR-300, hsa-miR-301a-3p, hsa-miR-301b-3p, hsa-miR-302f, hsa-miR-30e-3p,
hsa-miR-31-3p, hsa-miR-320b, hsa-miR-320c, hsa-miR-320d, hsa-miR-374c-5p, hsa-miR-381-3p, hsa-miR-382-5p, hsa-miR-409-5p, hsa-miR-4275, hsa-miR-429, hsa-miR-4295, hsa-miR-4305, hsa-miR-4307, hsa-miR-4429, hsa-miR-454-3p, hsa-miR-487b-3p, hsa-miR-515-3p, hsa-miR-5195-3p, hsa-miR-519e-3p, hsa-miR-520c-3p, hsa-miR-520d-5p, hsa-miR-548v, hsa-miR-5590-3p, hsa-miR-562, hsa-miR-590-3p,
hsa-miR-656-3p, hsa-miR-670-5p, hsa-miR-762
